Organism: Danio rerio
Source: Gene Ontology annotations
Aspect: biological process
Evidence codes: IMP mutant phenotype

Genes annotated directly (1):
- cadm4 (cell adhesion molecule 4): acts upstream of or within, IMP PMID:24813897

GO term: bulbus arteriosus formation
The developmental process pertaining to the initial formation of the bulbus arteriosus from unspecified parts. The bulbus arteriosus is an elastic chamber of the heart.
Identifier: GO:0003234
Parent terms: is a cardiac chamber formation; part of bulbus arteriosus morphogenesis
